positive regulation of phospholipase C/protein kinase C signal transduction
Canis lupus familiaris, Gene Ontology annotations

Any process that activates or increases the frequency, rate or extent of phospholipase C/protein kinase C signal transduction.

Identifier: GO:0141214
Synonyms: positive regulation of PLC/PKC signal transduction
Parent terms: is a positive regulation of intracellular signal transduction
Regulates: positively regulates phospholipase C/protein kinase C signal transduction
Aspect: biological process
Evidence codes: IEA electronic annotation

Genes annotated directly: involved in, IEA (4):
CCL21, ABL1, CCL19, CCR7
